GO term: transferrin receptor activity
Species: Xenopus tropicalis
Database: Gene Ontology annotations
Description: Combining selectively with transferrin, and delivering transferrin into the cell via endocytosis. Transferrin is a major iron carrier protein in vertebrates.
Identifier: GO:0004998
Parent terms: is a cargo receptor activity
Aspect: molecular function
Evidence codes: IEA electronic annotation

Genes annotated directly (1):
- tfrc (transferrin receptor): enables, IEA
